SPDYE6 (Homo sapiens): relations recorded in curated interaction databases

SPDYE6 interacts with APPBP2 (IntAct) [PMID 32296183]; KRTAP17-1 (IntAct) [PMID 32296183]; MAPRE1 (IntAct) [PMID 32296183]; MAPRE3 (IntAct) [PMID 32296183].